GO term: retrograde transport, vesicle recycling within Golgi
Species: Candidozyma auris
Database: Gene Ontology annotations
Description: The retrograde movement of substances within the Golgi, mediated by COP I vesicles. Cis-Golgi vesicles are constantly moving forward through the Golgi stack by cisternal progression, eventually becoming trans-Golgi vesicles. They then selectively transport membrane and luminal proteins from the trans- to the medial-Golgi while leaving others behind in the trans-Golgi cisternae; similarly, they selectively move proteins from the medial- to the cis-Golgi.
Identifier: GO:0000301
Synonyms: retrograde (vesicle recycling within Golgi) transport
Parent terms: is a intra-Golgi vesicle-mediated transport
Aspect: biological process
Evidence codes: IEA electronic annotation

Genes annotated directly (1):
- B9J08_000317: acts upstream of or within, IEA
